Organism: Xenopus laevis
Source: Gene Ontology annotations
Aspect: biological process
Evidence codes: IEA electronic annotation; IMP mutant phenotype; ISA sequence alignment; ISS sequence or structural similarity

Genes annotated directly (9):
- olfm1.S (olfactomedin 1 S homeolog): acts upstream of or within, ISS
- acta1.L (actin, alpha 1, skeletal muscle L homeolog): acts upstream of or within, ISS (has input UniProtKB:E1C3A6)
- actc1.L (actin, alpha, cardiac muscle 1 L homeolog): acts upstream of or within, ISS (has input UniProtKB:E1C3A6)
- id2.S (inhibitor of DNA binding 2 S homeolog): acts upstream of or within, ISS
- id2.L (inhibitor of DNA binding 2 L homeolog): acts upstream of or within, ISS
- fgf8.L (fibroblast growth factor 8 L homeolog): acts upstream of or within, IMP (has input wnt8a.L; part of neural crest cell fate commitment; part of positive regulation of canonical Wnt signaling pathway) PMID:18997112
- acta2.S (actin alpha 2, smooth muscle S homeolog): acts upstream of or within, ISS (has input UniProtKB:E1C3A6)
- MGC75582.L (MGC75582, possible similarity to act2 L homeolog): acts upstream of or within, ISS (has input UniProtKB:E1C3A6)
- fgf9.S (fibroblast growth factor 9 S homeolog): acts upstream of or within, ISA PMID:16219985

Genes annotated directly: acts upstream of or within, IEA (9):
- ikbke.S (inhibitor of nuclear factor kappa B kinase subunit epsilon S homeolog)
- pax6.L (paired box 6 L homeolog)
- pax6.S (paired box 6 S homeolog)
- plcg2.L (phospholipase C gamma 2 L homeolog)
- traf2.L (TNF receptor associated factor 2 L homeolog)
- vps35.L (VPS35 retromer complex component L homeolog)
- vps35.S (VPS35 retromer complex component S homeolog)
- wnt3a.L (Wnt family member 3A L homeolog)
- zpr1.L (ZPR1 zinc finger L homeolog)

Further genes annotated to more specific terms (72):
- jak2.L (Janus kinase 2 (a protein tyrosine kinase) L homeolog)
- fxr1.L (FMR1 autosomal homolog 1 L homeolog)
- tet3.S (tet methylcytosine dioxygenase 3 S homeolog)
- ikbke.L (inhibitor of nuclear factor kappa B kinase subunit epsilon L homeolog)
- zc3h14.S (zinc finger CCCH-type containing 14 S homeolog)
- casp1.S (caspase 1 S homeolog)
- rbmx.S (RNA binding motif protein X-linked S homeolog)
- elavl1.S (ELAV like RNA binding protein 1 S homeolog)
- pabpc1.S (poly(A) binding protein, cytoplasmic 1 S homeolog)
- cirbp.S (cold inducible RNA binding protein S homeolog)
- celf3.S (CUGBP, Elav-like family member 3 S homeolog)
- tent4b.L (terminal nucleotidyltransferase 4B L homeolog)
- dhx9.L (DEAH-box helicase 9 L homeolog)
- lin28a.S (lin-28 homolog A S homeolog)
- elavl1.L (ELAV like RNA binding protein 1 L homeolog)
- pym1.L (PYM homolog 1, exon junction complex associated factor L homeolog)
- eif5a2.S (eukaryotic translation initiation factor 5A S homeolog)
- ripk2.S (receptor interacting serine/threonine kinase 2 S homeolog)
- tp53bp1.L (tumor protein p53 binding protein 1 L homeolog)
- tbk1.L (TANK binding kinase 1 L homeolog)
- vip.L (vasoactive intestinal peptide L homeolog)
- scamp5.2.S (secretory carrier membrane protein 5 gene 2 S homeolog)
- ern1.S (endoplasmic reticulum to nucleus signaling 1 S homeolog)
- kat7.L (lysine acetyltransferase 7 L homeolog)
- plgrkt.L (plasminogen receptor, C-terminal lysine transmembrane protein L homeolog)
- ern1.L (endoplasmic reticulum to nucleus signaling 1 L homeolog)
- kmt5b.L (lysine methyltransferase 5B L homeolog)
- pabpc1l.S (poly(A) binding protein, cytoplasmic 1-like S homeolog)
- dazl.L (deleted in azoospermia-like L homeolog)
- rbm24.S (RNA binding motif protein 24 S homeolog)
- pabpc4.L (poly(A) binding protein cytoplasmic 4 L homeolog)
- p2rx7.L (purinergic receptor P2X, ligand gated ion channel, 7 L homeolog)
- larp1b.L (La ribonucleoprotein domain family member 1B L homeolog)
- dnd1.L (DND microRNA-mediated repression inhibitor 1 L homeolog)
- celf3.L (CUGBP, Elav-like family member 3 L homeolog)
- ern2.S (endoplasmic reticulum to nucleus signaling 2 S homeolog)
- larp1.S (La ribonucleoprotein domain family member 1 S homeolog)
- alkbh1.L (alkB homolog 1, histone H2A dioxygenase L homeolog)
- fxr1.S (FMR1 autosomal homolog 1 S homeolog)
- rbm24.L (RNA binding motif protein 24 L homeolog)
- cirbp.L (cold inducible RNA binding protein L homeolog)
- tlr3.L (toll like receptor 3 L homeolog)
- fmr1.S (fragile X messenger ribonucleoprotein 1 S homeolog)
- ern2.L (endoplasmic reticulum to nucleus signaling 2 L homeolog)
- gdnf.L (glial cell derived neurotrophic factor L homeolog)
- pabpc1l.L (poly(A) binding protein, cytoplasmic 1-like L homeolog)
- larp1b.S (La ribonucleoprotein domain family member 1B S homeolog)
- kmt5b.S (lysine methyltransferase 5B S homeolog)
- casp1.L (caspase 1 L homeolog)
- panx2.L (pannexin 2 L homeolog)
- smyd5.L (SMYD family member 5 L homeolog)
- batf.L (basic leucine zipper transcription factor, ATF-like L homeolog)
- dhx29.L (DEAH-box helicase 29 L homeolog)
- guf1.L (GTP binding elongation factor GUF1 L homeolog)
- vps72.L (vacuolar protein sorting 72 homolog L homeolog)
- zcchc4.S (zinc finger CCHC-type containing 4 S homeolog)
- ripk2.L (receptor interacting serine/threonine kinase 2 L homeolog)
- hmces.L (5-hydroxymethylcytosine binding, ES cell specific L homeolog)
- pik3r1.S (phosphoinositide-3-kinase regulatory subunit 1 S homeolog)
- rbm22.S (RNA binding motif protein 22 S homeolog)
- bcdin3d.L (BCDIN3 domain containing RNA methyltransfease L homeolog)
- panx2.S (pannexin 2 S homeolog)
- kmt5c.L (lysine (K)-specific methyltransferase 5C L homeolog)
- pabpc1.L (poly(A) binding protein, cytoplasmic 1 L homeolog)
- gapdh.S (glyceraldehyde-3-phosphate dehydrogenase S homeolog)
- fmr1.L (fragile X messenger ribonucleoprotein 1 L homeolog)
- larp1.L (La ribonucleoprotein domain family member 1 L homeolog)
- tet3.L (tet methylcytosine dioxygenase 3 L homeolog)
- scamp5.2.L (secretory carrier membrane protein 5 gene 2 L homeolog)
- panx1.L (pannexin 1 L homeolog)
- ybx1.L (Y-box binding protein 1 L homeolog)
- frmd8.L (FERM domain containing 8 L homeolog)

GO term: positive regulation of gene expression
Any process that increases the frequency, rate or extent of gene expression. Gene expression is the process in which a gene's coding sequence is converted into a mature gene product (protein or RNA).
Identifier: GO:0010628
Parent terms: is a regulation of gene expression; is a positive regulation of macromolecule biosynthetic process
Regulates: positively regulates gene expression
Child terms with annotated genes: positive regulation of cytokine production (17); positive regulation of production of molecular mediator of immune response (5); positive regulation of RNA splicing (9); positive regulation of translation (15); negative regulation of post-transcriptional gene silencing (4); negative regulation of gene silencing by regulatory ncRNA (4); positive regulation of gene expression, epigenetic (5); negative regulation of mRNA catabolic process (20); positive regulation of protein maturation (1); positive regulation of 3'-UTR-mediated mRNA stabilization (3)
